Organism: Xenopus tropicalis
Source: Gene Ontology annotations
Aspect: molecular function
Evidence codes: IBA biological aspect of ancestor

Genes annotated directly (1):
- trmt112: enables, IBA

GO term: tRNA methyltransferase activator activity
Binds to and increases the activity of a methyltransferase.
Identifier: GO:0141106
Parent terms: is a enzyme activator activity; is a methyltransferase regulator activity
